# PRSS21

Organism: Homo sapiens
Source: miEAA, miRTarBase mature

microRNAs (36):
hsa-miR-16-5p, hsa-miR-6849-3p, hsa-miR-15b-5p, hsa-miR-155-5p, hsa-miR-8485, hsa-miR-15a-5p, hsa-miR-195-5p, hsa-miR-374b-3p, hsa-miR-4524b-5p, hsa-miR-580-3p, hsa-miR-4524a-5p, hsa-miR-503-5p, hsa-miR-6830-3p, hsa-miR-3151-3p, hsa-miR-424-5p, hsa-miR-5571-5p, hsa-miR-130b-5p, hsa-miR-1285-3p, hsa-miR-939-3p, hsa-miR-511-5p, hsa-miR-5189-5p, hsa-miR-6809-3p, hsa-miR-4753-3p, hsa-miR-3187-5p, hsa-miR-1-3p,
hsa-miR-612, hsa-miR-3192-3p, hsa-miR-661, hsa-miR-4762-3p, hsa-miR-646, hsa-miR-6838-5p, hsa-miR-654-3p, hsa-miR-196a-3p, hsa-miR-6860, hsa-miR-6503-3p, hsa-miR-497-5p
